# microbody lumen

Organism: Homo sapiens
Source: Harmonizome dataset GO Cellular Component Annotations 2023
Set type: cellular component
Association: gene-cellular component associations from curated gene annotations
Measurement: association by literature curation

The volume enclosed by the membranes of a microbody. (Gene Ontology, GO_0031907)

Genes (50):
ABCD3 ACAA1 ACOT2 ACOT4 ACOT6 ACOT8 ACOX1 ACOX2 ACOX3 ACOXL AGPS AGXT AMACR AOC1 ATM BAAT CAT CRAT CROT CRYM DDO DHRS4 ECH1 ECI2 EHHADH
EPHX2 FABP1 GNPAT GRHPR GSTK1 HACL1 HAO1 HAO2 HMGCL HSD17B4 IDE IDH1 LONP2 MLYCD NOS2 NUDT12 NUDT19 NUDT7 PAOX PEX5 PEX7 PHYH PIPOX SCP2 TYSND1

Link: http://amigo.geneontology.org/amigo/term/GO:0031907
